G1 phase
Drosophila melanogaster, FlyBase phenotype annotations (phenotypic class, or the anatomical structure affected)

Genes whose perturbation gives this phenotype (1):
- Axn (Axin): Axn<S044230> (somatic clone) PMID:14660542
